Disease: moyamoya disease 7
Species: Homo sapiens
Database: GenCC gene-disease validity submissions
Identifier: MONDO:0958202

Genes (1):
- ANO1 (anoctamin 1): limited (autosomal dominant, Ambry Genetics); moderate (autosomal dominant, PanelApp Australia) PMID:37253099
